GO term: glutathione-dependent sulfide quinone oxidoreductase activity
Species: Drosophila melanogaster
Database: Gene Ontology annotations
Description: Catalysis of the reaction: a quinone + glutathione + H+ + hydrogen sulfide = a quinol + S-sulfanylglutathione.
Identifier: GO:0106436
Parent terms: is a oxidoreductase activity, acting on a sulfur group of donors, quinone or similar compound as acceptor
Aspect: molecular function
Evidence codes: IEA electronic annotation; ISS sequence or structural similarity

Genes annotated directly (1):
- Sqor (Sulfide quinone oxidoreductase): enables, IEA; ISS
